# Miller-Dieker lissencephaly syndrome

Organism: Mus musculus
Source: Rat Genome Database disease ontology annotations
Evidence codes: IAGP association of genotype and phenotype; ISO sequence orthology

A syndrome characterized by classical lissencephaly and distinct facial features and has material basis in submicroscopic deletions of 17p13.3, including the LIS1 gene.

Genes annotated directly (2):
- Myo1c (myosin IC): ISO from ClinVar PMID:25741868
- Ywhae (tyrosine 3-monooxygenase/tryptophan 5-monooxygenase activation protein, epsilon polypeptide): IAGP from MouseDO; ISO from ClinVar PMID:25741868

Genes annotated directly: IAGP from MouseDO (4):
Pafah1b1 Hic1 Dph1 Mnt

Identifier: DOID:0060469
Synonyms: chromosome 17p13.3 deletion syndrome; MDCR; MDLS; MDS; MDS chromosome 17p13.3 deletion syndrome; Miller-Dieker lissencephaly
Parent terms: is a lissencephaly; is a autosomal dominant disease; is a chromosomal deletion syndrome
